Transcription factor: HES1 (hes family bHLH transcription factor 1)
Species: Homo sapiens
Database: DoRothEA, low-confidence levels D and E
Confidence scale: A (highest, curated) to E (lowest, predicted from motifs or co-expression)

Confidence D, negative mode of regulation (390):
AC002386.1 AC004870.4 AC005162.5 AC005534.6 AC007948.1 AC009264.1 AC021218.2 AC023669.1 AC024082.4 AC083867.4 AC092638.2 AC092835.2 AC099552.4 ACO1 ACTL9 ADAM22 ADARB1 ADD3 AE000661.36 AF121897.4 AF127936.7 AGTPBP1 AHCYP3 ALDH1A2 ANKRD26P1
AOAH AP000240.9 AP5Z1 ARHGAP24 ARL14EPL ARLN ASCL1 ATP1A1 AURKC BCRP9 BFSP2 BLM BLTP1 BPTF BTBD16 BTNL8 C1orf185 C1QTNF3 C8orf34 C9orf57 CACNA1A CACNG8 CALN1 CASC18 CASP4
CAST CBFB CBLL2 CCDC178 CD33 CD4 CDHR3 CDKL4 CDKN2B CELF4 CEMIP2 CFAP20DC CFAP69 CH17 CHST8 CLDN10 CLEC5A CNTNAP2 COL24A1 COL2A1 CORIN CPLANE1 CPM CTBS CTD
CTH CTNND2 CUL9 CYP2E1 DDX59 DEPDC5 DGKE DISC1FP1 DMAC1 DNAH8 DNAJC11 DTNB E2F1 EEF1A1P11 EEF1A1P20 EFCAB10 ELF2 ELOCP28 EMSY ETFA EYA4 FAH FAM131B FAM177A1 FAM221A
FAR1P1 FBXL13 FENDRR FEZ2 FGF1 FOXB2 FRMD3 FTH1P22 FTO GABRA3 GDAP1 GFOD1 GGTA2P GLI1 GLYCAM1 GNG12 GPC5 GPR15 GPRASP3 GPX1P2 GPX8 GRM3 GRM8 GSTA9P GUCY1B1
HACE1 HSPA8P8 HTR1A IFNA21 IFT25 IGF2R IL20RB IMPG1 INPP5D IPO5 ITPRID1 JUN-DT KB KCNT2 KDM7A KIAA0319L KIAA1328 KIF18B KRT19P2 LAMC2 LINC00358 LINC00359 LINC00368 LINC00375 LINC00376
LINC00393 LINC00395 LINC00402 LINC00430 LINC00448 LINC00571 LINC00836 LINC00927 LINC01003 LINC01069 LINC01075 LINC01122 LINC01277 LINC01362 LINC01392 LINC01694 LINC01871 LINC01897 LINC01920 LINC02145 LINC02204 LINC02873 LL22NC03 LMBR1 LMO7DN
LRRC49 LRRC55 LRRC61 LRRC8D LVRN MAP2 MAP2K4P1 MCAT MCIDAS MCUR1 ME2 METAZOA_SRP.110 METAZOA_SRP.85 MIPEPP2 MIR1255B2 MIR3687 MIR588 MIR6127 MME MORF4L1P1 MPHOSPH10 MROH5 MRPL22P1 MRPL42 MRPS33P4
MTAP MTCYBP38 MTDHP1 NDUFB4P2 NEGR1 NEMF NFIA NHEG1 NIHCOLE NINJ2 NIPA2P5 NMD3P2 NOP58 NPM1P46 NPM1P5 NPR3 NPSR1 NSD1 NUCLEOLIN NXPE4 OR1L4 OR1L6 OR2K2 OR6K1P OR8F1P
OR9R1P OSBPL3 OVCH1 PAIP1 PALLD PATJ PCDH15 PCDHB18P PCYT1A PDE8A PDZRN4 PEX12P1 PHACTR2P1 PID1 PITX1-AS1 PKD1L1 PLBD1 PLCL1 PLEKHA2 POT1 POU3F4 PPFIA2 PRG4 PRKG1 PRPF31
PRPF8 PRRC2B PRUNE2 PTEN PTGDS PTGFR QNG1 RAG2 RAPGEF6 RASSF5 RBMXP4 RCOR3 REC114 RETNLB RGS12 RHEX RHO RN7SKP164 RN7SKP200 RN7SKP248 RN7SKP294 RN7SKP61 RN7SL193P RN7SL371P RN7SL378P
RN7SL597P RN7SL635P RN7SL654P RN7SL748P RNA5SP169 RNA5SP201 RNA5SP269 RNA5SP292 RNA5SP42 RNASEL RNPS1P1 RNU2-1 RNU4 RNU4ATAC17P RNU4ATAC3P RNU5B-1 RNU6-1 RNU7-1 RP1 RPA2P2 RPGR RPL12P49 RPL19P16 RPL21P89 RPRD1B
RPS17P2 RPS23P8 RPS26P30 RPS26P55 RPS2P46 RPS3AP9 RPS6KC1 RPS6P15 RPSAP10 SAMD5 SGK3 SIPA1L2 SIRAL1 SLC17A4 SLC35F5 SLC4A5 SLITRK4 SMARCA2 SMURF2 SNORA51 SNORD118 SNORD45.1 SNOU13.1 SNOU13.22 SNOU13.26
SNTG1 SNTG2 SNX6 SOCS5P1 SPTB SREBF2-AS1 SRMP2 ST6GALNAC5 STAB2 STARP1 STK33P1 STOML3 STPG2 SYDE2 SYTL2 TAF1 TARS3 TASOR2 TBL1XR1 TCP1P1 TENT5D TEX36 TEX41 THADA TIAL1
TLE4 TM2D3 TMEM225 TMEM41B TMX4 TNNI3K TP53AIP1 TPD52L1 TPI1P3 TPRX1P1 TRAF3IP2 TRAPPC8 TRIM37 TRIM60P15 TTC27 TTL UBTFL9 UGT2A1 ULK4 URI1 USO1 USP13 USP51 VN1R10P VN1R80P
VN2R3P VWA5A WASHC5 WDR11 WDR26 WI2 WWP2 YBX1P3 YLPM1 YWHAZP8 Y_RNA.590 ZBTB20 ZBTB8OSP1 ZC3HAV1 ZFP30

Confidence D, positive mode of regulation (1):
DBF4
